# intellectual developmental disorder with ocular anomalies and distinctive facial features

Organism: Caenorhabditis elegans
Source: Alliance of Genome Resources disease annotations
Evidence codes: IEA electronic annotation

A syndromic intellectual disability that is characterized by global developmental delay, mildly impaired intellectual development, ophthalmologic anomalies, microcephaly or relative microcephaly, hearing loss, and characteristic facial features, and that has material basis in heterozygous mutation in the MTSS2 gene on chromosome 16q22.

Associated genes (1):
- M04F3.5 (IMD domain-containing protein): implicated via orthology, IEA based on MTSS2 (Hsa), mim (Dme)

Identifier: DOID:0081301
Synonyms: IDDOF; MTSS2-related neurodevelopmental disorder
Parent terms: is a autosomal dominant disease; is a syndromic intellectual disability; is a Facies; is a Eye Abnormalities
